GO term: positive regulation of apoptotic process
Species: Caenorhabditis elegans
Database: Gene Ontology annotations
Description: Any process that activates or increases the frequency, rate or extent of cell death by apoptotic process.
Identifier: GO:0043065
Synonyms: up regulation of apoptosis; up-regulation of apoptosis; upregulation of apoptosis
Parent terms: is a regulation of apoptotic process; is a positive regulation of programmed cell death
Regulates: positively regulates apoptotic process
Child terms with annotated genes: positive regulation of neuron apoptotic process (3); positive regulation of apoptotic process involved in development (14); positive regulation of apoptotic signaling pathway (2)
Aspect: biological process
Evidence codes: EXP inferred from experiment; IBA biological aspect of ancestor; IDA direct assay; IEA electronic annotation; IGI genetic interaction; IMP mutant phenotype

Genes annotated directly (18):
- ant-1.1 (ADP/ATP translocase): involved in, IGI with ced-4 PMID:18498090
- cbp-1 (Protein cbp-1): involved in, IMP (occurs in ABalappaapp) PMID:25790851
- ced-13 (uncharacterized protein): involved in, IGI with egl-1 PMID:15605074
- ced-4 (Cell death protein 4): involved in, EXP PMID:10846174; IMP (occurs in spike precursor right; occurs in spike precursor left) PMID:23431138; IDA PMID:9742122
- ced-9 (Apoptosis regulator ced-9): involved in, EXP PMID:10846174; IBA
- cul-1 (Cullin-1): involved in, IMP (occurs in spike precursor right; occurs in spike precursor left) PMID:23431138
- daf-16 (Forkhead box protein O): involved in, IMP PMID:17934462
- dct-1 (NIP3 homolog): involved in, IEA; IBA
- dre-1 (F-box domain-containing protein;F-box protein dre-1): involved in, IGI with ced-3 PMID:23431138; IGI with ced-4 PMID:23431138; IGI with ced-9 PMID:23431138; IGI with egl-1 PMID:23431138; 1 more
- egl-1 (Programmed cell death activator egl-1): involved in, EXP PMID:10846174; IGI with dre-1 PMID:23431138; IGI with ned-8 PMID:23431138; IGI with skr-1 PMID:23431138
- eif-3.K (Eukaryotic translation initiation factor 3 subunit K): involved in, IMP PMID:22590572
- ned-8 (Ubiquitin-like protein NEDD8): involved in, IGI with egl-1 (occurs in spike precursor left; occurs in spike precursor right) PMID:23431138
- pal-1 (Homeobox protein pal-1): involved in, IMP PMID:17329362
- pig-1 (Maternal embryonic leucine zipper kinase): involved in, IMP (happens during asymmetric neuroblast division; occurs in M4 neuron) PMID:23851392
- skr-1 (Skp1-related protein): involved in, IGI with egl-1 PMID:23431138; IMP PMID:23431138
- sptf-3 (Specificity protein transcription factor 3): involved in, IDA PMID:23851392
- toe-2 (Target of ERK kinase mpk-1): involved in, IMP PMID:24961802
- unc-3 (Transcription factor unc-3): involved in, IMP (occurs in ABalappaapp) PMID:25790851

Genes annotated directly: involved in, IBA (6):
cst-1, cst-2, dapk-1, sav-1, wts-1, Y77E11A.12

Complexes and other annotated entities (2):
- ced-9-egl-1 complex: involved in, EXP PMID:10846174
- ced-9-ced-4 complex: involved in, EXP PMID:10846174

Further genes annotated to more specific terms (14):
ceh-34 eya-1 ced-3 vha-12 ced-7 blmp-1 nck-1 ced-6 csp-3 ced-1 csp-2 tra-1 rps-3 csp-1
